Organism: Nakaseomyces glabratus CBS 138
Source: Gene Ontology annotations
Aspect: biological process
Evidence codes: IEA electronic annotation

Genes annotated directly (1):
- HLP: acts upstream of or within, IEA

GO term: magnesium ion homeostasis
Any process involved in the maintenance of an internal steady state of magnesium ions within an organism or cell.
Identifier: GO:0010960
Parent terms: is a monoatomic cation homeostasis; is a inorganic ion homeostasis
